Adult Epithelioid Sarcoma
Homo sapiens, DisGeNET, all sources

UMLS: C0279545
Class: Neoplastic Process

Score 0.1 to 0.3 (1):
- SMARCB1 (SWI/SNF related BAF chromatin remodeling complex subunit B1)

Score below 0.1, mostly text-mined (32):
CD34 EZH2 SMARCA1 CCND1 EGFR FOSB MIR206 ALDH1A1 FAS FASLG CAPZB ERG EWSR1 GLI1 IL2 CD99 MKI67 MMP2 NT5E PTEN REN TP53 VIM HMGA2 HDAC9
CIC FXYD5 MIB1 CD109 MIR193A MIR671 MIR765
